Horizontal sacrum
Homo sapiens, Human Phenotype Ontology gene annotations

Identifier: HP:0003440
Parent terms: is a Abnormal sacrum morphology

Genes with this phenotype in their diseases (3):
- SLC26A2 (solute carrier family 26 member 2): atelosteogenesis type II (OMIM:256050)
- FLNB (filamin B): atelosteogenesis type III (OMIM:108721)
- LBR (lamin B receptor): Greenberg dysplasia (OMIM:215140)
